Set: extracellular vesicle
Species: Homo sapiens
Database: Harmonizome dataset COMPARTMENTS Text-mining Protein Localization Evidence Scores
Description: Any vesicle that is part of the extracellular region. (Gene Ontology, GO_1903561)
Set type: cellular component
Association: protein-cellular component associations from automated text-mining of biomedical literature
Measurement: association by text-mining

Genes (333):
DIS3, EXOSC2, CD63, EXOSC4, CD9, CD81, EXOSC5, EXOSC8, SKIC2, DIS3L2, EXOSC3, MFGE8, TSG101, MIR21, ZC3HAV1, DIS3L, STEAP3, XRN1, ZCCHC7, SMPD3, KHSRP, PNPT1, CD4, AGO2, HSPA4,
HLA-B, EXOSC10, PARN, KLRK1, SKIC8, RAB27B, TENT4A, CD86, MIR17, EXOSC9, MIR210, SKIC3, MIR223, DDX19B, AQP2, CD80, RAB27A, FASLG, TFRC, TSPAN8, CD24, MIR192, RBM7, LRRC24, CHMP4C,
FLOT1, ICAM1, ADAM10, XRN2, LSM1, RHBDD1, CNOT10, PRNP, MICA, DCPS, TENT4B, NRDC, MIR221, C1D, TXNDC16, CD40, ULBP1, L1CAM, CDH17, MIR222, MIR22, GTPBP1, GPRC5B, TIMD4, MIR19A,
EFNA3, FOXP3, MTREX, MPHOSPH6, RNASEH2A, JAK3, ANXA2, PROM1, TMPRSS2, LOC102724852, MYOC, MIR100, PABPN1, DCP2, CD82, MYD88, DPP4, FLOT2, TNFRSF1A, GLIPR1L1, ZCCHC8, TSPAN3, TBC1D10A, MIR203A, HSPA8,
MIR146A, LGALS9, DDX60, DICER1, HEPACAM, VPS4B, UMOD, NDFIP1, SNRNP200, MIR214, CSDE1, SSU72, NPHS2, EDIL3, ZC3H18, MIR145, MUC13, IGSF8, CARHSP1, BAG6, LGALS3BP, ADAM17, HSPD1, EGFR, TNF,
TLR3, GZMB, PABPC1, LAMP2, ARRDC1, SETX, PCF11, MUC16, MICB, ZNF185, MIR130B, SDCBP, TLR7, PDCD6IP, CD40LG, ANXA5, ISG20L2, RAB5B, CD276, LGALS3, LGALS13, LAMP1, MIR197, AKT1, VASN,
TNIK, WNT5A, KLK3, TPBG, ELAVL1, P2RX7, AQP11, NLRP8, CAV1, PRKAB1, ZNF512, SLC12A1, CST3, ARMC10, TLR4, TUG1, HSP90AA1, OSTC, PTEN, UTP3, MIR26B, AICDA, TMX2, CD59, PRSS8,
TBX1, AHSG, MIR98, ERBB2, MME, CIITA, CSF2, ZC3H14, VPS4A, CDC50A, TLR2, ZFP36, PDXK, EPCAM, GABRA3, SNX25, HLA-DMA, LGI3, CD44, FADS3, TP53, NIP7, WNT3A, TSPO, GLIPR2,
URM1, VRK1, NAB2, TRMT61A, MYRIP, ADI1, CD69, FOLH1, STAT3, AQP6, QTRT1, HLA-G, HSPA9, GIP, LYPD3, TNRC6B, PODXL, HSP90B1, ZNF692, MIRLET7D, EXPH5, VTA1, CD19, HLA-DRB1, CARD17P,
CYP17A1, DDX42, CD5L, MUC1, SLBP, MORF4, SNX31, SUPT5H, CANX, NEDD4, DGKA, ATP13A2, GRHL3, CD37, RPP14, HLA-A, PPP1R15B, F3, NLRP3, MIR133B, VEGFA, UTP20, AKT3, CXCL12, DHX30,
TNFSF10, CD34, TLR8, PRF1, PKHD1, SF3B3, MIR27B, ITGAM, USB1, ITGA3, RBMXL1, ERVW-1, S100A9, MAPK4, AQP1, CNOT6, AREG, IFI16, AHRR, MIR183, DKK4, SGMS2, LSM7, RASA3, CXCL11,
IFNA17, CD83, IDE, STC2, GCOM1, PDCD4, ULBP3, AQP7, ERI1, MIR107, DHX36, APP, LILRB2, UACA, MIB2, CD247, DENND1A, DNAAF10, F8, NXF1, DLL4, GFM2, IK, SLC22A8, MMP1,
WNT11, IFIT3, RBMX, SESN1, TGFB1, UPF1, RAI1, SEMA4A, LCN2, ITSN2, DAB2IP, ANXA1, NRAS, SLC5A4, SNAPIN, TET3, DNAH8, TNNT1, RNASE1, DEK, ANGPTL7, HRAS, ERVFRD-1, EFNA4, LTV1,
ERAP1, CASP3, GOLPH3, RAP2A, NCAM1, BIRC5, HLA-C, BACE1
